Organism: Mus musculus
Source: Alliance of Genome Resources disease annotations
Evidence codes: IEA electronic annotation

Associated genes (2):
- Clcnka (chloride channel, voltage-sensitive Ka): implicated via orthology, IEA based on CLCNKA (Hsa), CLCNKB (Hsa)
- Clcnkb (chloride channel, voltage-sensitive Kb): implicated via orthology, IEA based on CLCNKA (Hsa), CLCNKB (Hsa)

Disease: Bartter disease type 4b
A Bartter disease that has material basis in simultaneous mutation in both the CLCNKA and CLCNKB genes.
Identifier: DOID:0110146
Synonyms: BARTS4B; Bartter Syndrome, Infantile, with Sensorineural Deafness; Bartter Syndrome, Type 4B; Bartter syndrome, type 4b, digenic; BARTTER SYNDROME, TYPE 4B, NEONATAL, WITH SENSORINEURAL DEAFNESS; BARTTER SYNDROME, TYPE 4B, WITH SENSORINEURAL DEAFNESS
Parent terms: is a sensorineural hearing loss; is a Bartter disease
